# L-methionine-(S)-S-oxide reductase activity (GO:0036456)

Organism: Mus musculus
Source: miEAA, GO Annotations indirect mature

microRNAs (1):
- mmu-let-7b-5p
